Phenotype: pericardium (part 3 of 3)
Species: Danio rerio
Database: ZFIN single-gene phenotypes, by affected structure or process
Description: Serous membrane that surrounds the heart.
Identifier: ZFA:0000054
Synonyms: pericardial sac
Parent terms: is a serous membrane; part of pericardial region
Aspect: zebrafish anatomy

Genes whose perturbation gives this phenotype, continued:
- tbx1: (edematous) tbx1<tu285/tu285> ZDB-PUB-001017-2; (edematous) tbx1<tm208/tm208> ZDB-PUB-001017-2
- smarca4a: (edematous) smarca4a<s481/s481> ZDB-PUB-110214-21; (edematous) smarca4a<a8/a8> (AB) ZDB-PUB-000505-15; (edematous) smarca4a<a50/a50> (AB) ZDB-PUB-000505-15
- ebna1bp2 (EBNA1 binding protein 2): (edematous) ebna1bp2<hi3625aTg/hi3625aTg> ZDB-PUB-040708-1
- orc6: (edematous) WT + MO1-orc6 ZDB-PUB-190131-3
- flt1: (edematous) WT + MO1-flt1 ZDB-PUB-050711-7
- wnt11f2: (edematous) WT + MO1-wnt11f2 ZDB-PUB-100302-20
- pals1a (protein associated with LIN7 1, MAGUK p55 family member a): (edematous) pals1a<hi2226Tg/hi2226Tg> ZDB-PUB-040708-1; (edematous) pals1a<m520/m520> ZDB-PUB-121012-5; (edematous) WT + MO1-pals1a ZDB-PUB-080218-16
- fbln8: (edematous) twu34Tg + MO2-fbln8 ZDB-PUB-140513-222
- obscnb: (edematous) twu34Tg + MO3-obscnb + MO4-obscnb ZDB-PUB-091204-19; (edematous) EKW + MO2-obscnb ZDB-PUB-060623-5; (edematous) WT + MO3-obscnb + MO4-obscnb ZDB-PUB-091204-19
- elf3: (edematous) AB + MO1-elf3 ZDB-PUB-221118-3; (edematous) AB + MO2-elf3 ZDB-PUB-221118-3
- sulf2b: (edematous) lri500Tg + MO1-sulf2b ZDB-PUB-190821-4
- egfl7: (edematous) s843Tg + MO1-egfl7 ZDB-PUB-150715-8
- aplnra: (edematous) aplnra<imb1/imb1> ZDB-PUB-160415-6
- prom2: (edematous) AB/TL + MO4-prom2 ZDB-PUB-211005-1
- crb2b: (edematous) WT + MO1-crb2b ZDB-PUB-090429-8; (edematous) ki1Tg + MO1-crb2b (TL) ZDB-PUB-110524-19
- lamb1a: (edematous) lamb1a<m189/m189> ZDB-PUB-080924-6
- sulf1: (edematous) lri500Tg + MO4-sulf1 ZDB-PUB-190821-4
- shox2: (edematous) WT + MO2-shox2 ZDB-PUB-130322-4; (edematous) WT + MO1-shox2 ZDB-PUB-160504-6; (edematous) WT + MO2-shox2 ZDB-PUB-160504-6
- rae1: (edematous) rae1<hi1951Tg/hi1951Tg> ZDB-PUB-040708-1
- sart1: (edematous) sart1<zf633/zf633> (TL) ZDB-PUB-201028-1
- dnm2a: (edematous) AB + MO2-dnm2a ZDB-PUB-130308-23
- cav3: (edematous) WT + MO1-cav3 ZDB-PUB-110408-1
- thnsl2 (threonine synthase-like 2): (edematous) WT + MO1-thnsl2 ZDB-PUB-151109-1
- adgrg6: (edematous) AB + MO5-adgrg6 ZDB-PUB-131105-10; (edematous) AB + MO4-adgrg6 ZDB-PUB-131105-10; (edematous) AB + MO2-adgrg6 ZDB-PUB-131105-10
- csrp3: (edematous) WT + MO2-csrp3 ZDB-PUB-091023-12
- tmprss4a: (edematous) WT + MO1-tmprss4a ZDB-PUB-110613-35
- vwa1 (von Willebrand factor A domain containing 1): (edematous) vwa1<pkm101/pkm101> (TU) ZDB-PUB-230429-51; (edematous) TU + CRISPR4-vwa1 ZDB-PUB-230429-51
- cd2ap: (edematous) WT + MO1-cd2ap ZDB-PUB-160722-4; (edematous) AB + MO1-cd2ap ZDB-PUB-070820-10
- msi1b: (edematous) RW + MO1-msi1b ZDB-PUB-120326-17; (edematous) RW + MO2-msi1b ZDB-PUB-120326-17
- ccna2: (edematous) ccna2<hi2696Tg/hi2696Tg> ZDB-PUB-040708-1
- cep104: (edematous) AB + MO1-cep104 ZDB-PUB-190815-7; (edematous) AB + CRISPR1-cep104 + CRISPR2-cep104 ZDB-PUB-190815-7; (edematous) AB + MO1-cep104 + MO2-cep104 ZDB-PUB-190815-7; 1 more
- col17a1a: (edematous) WT + MO1-col17a1a ZDB-PUB-100806-2
- kars1: (edematous) kars1<omf1/omf1> (NHGRI-1) ZDB-PUB-210629-14; (edematous) kars1<omf3/omf3> (NHGRI-1) ZDB-PUB-210629-14; (edematous) kars1<omf2/omf2> (NHGRI-1) ZDB-PUB-210629-14; 1 more
- fsd1: (edematous) AB + MO2-fsd1 ZDB-PUB-190131-1; (edematous) AB + MO1-fsd1 ZDB-PUB-190131-1
- apc: (edematous) apc<hu745/hu745> ZDB-PUB-031014-8
- nipbla: (edematous) AB + MO1-nipbla ZDB-PUB-111114-19
- lars1b: (edematous) lars1b<oi3/oi3> (AB) ZDB-PUB-210418-12
- ptgs1: (edematous) TU + MO1-ptgs1 ZDB-PUB-190406-9
- pank2: (edematous) AB + MO1-pank2 ZDB-PUB-151019-5
- chd2 (chromodomain helicase DNA binding protein 2): (edematous) WT + MO1-chd2 ZDB-PUB-240825-12; (edematous) WT + MO1-chd2 ZDB-PUB-131218-5
- smad9: (edematous) zf531Tg + MO1-smad9 ZDB-PUB-180531-12
- mep1a.2: (dilated) WT + MO1-mep1a.2 ZDB-PUB-100126-17
- svep1: (edematous) svep1<hu4767/hu4767> ZDB-PUB-170210-6
- myot: (edematous) WT + MO1-myot ZDB-PUB-150414-8
- thrab: (dilated) thrab<nci104/nci104> (NHGRI-1) ZDB-PUB-200810-13
- taf1: (edematous) taf1<stl456/stl456> ZDB-PUB-231002-109
- stk25b: (edematous) WT + MO3-stk25b ZDB-PUB-120105-82
- ddx56: (edematous) ddx56<hi3073Tg/hi3073Tg> ZDB-PUB-040708-1
- tcp1: (edematous) tcp1<hi491Tg/hi491Tg> ZDB-PUB-040708-1
- foxh1: (edematous) foxh1<pr1/pr1> ZDB-PUB-110609-58
- cad: (edematous) cad<hi2694Tg/hi2694Tg> ZDB-PUB-040708-1
- snrpc: (edematous) snrpc<hi1371Tg/hi1371Tg> ZDB-PUB-110511-10; (edematous) snrpc<hi1371Tg/hi1371Tg> ZDB-PUB-040708-1
- smarcc1a: (edematous) smarcc1a<sk29/sk29> ZDB-PUB-230422-49; (edematous) WT + MO4-smarcc1a + MO5-smarcc1a ZDB-PUB-230422-49
- hps5: (edematous) WT + MO3-hps5 ZDB-PUB-191130-2; (edematous) WT + MO2-hps5 ZDB-PUB-191130-2
- tnnc1a: (edematous) tnnc1a<m656/m656> ZDB-PUB-101011-50
- pard6gb: (edematous) pard6gb<s441/s441> ZDB-PUB-081001-10; (edematous) WT + MO2-pard6gb + MO4-tp53 ZDB-PUB-110602-26
- tjp1a: (edematous) WT + MO1-tjp1a + MO2-tjp1a ZDB-PUB-190608-5
- psmb1: (edematous) TU + MO1-psmb1 ZDB-PUB-200305-6; (edematous) psmb1<hi2939Tg/hi2939Tg> ZDB-PUB-040708-1; (edematous) TU + CRISPR1-psmb1 + CRISPR2-psmb1 ZDB-PUB-200305-6; 2 more
- rps20 (ribosomal protein S20): (edematous) rps20<la029651Tg/la029651Tg> ZDB-PUB-180607-7
- cnot1: (edematous) cnot1<hi4201bTg/hi4201bTg> ZDB-PUB-040708-1; (edematous) cnot1<hi4201bTg/hi4201bTg> ZDB-PUB-080826-21
- usp19: (edematous) WT + MO1-usp19 ZDB-PUB-100105-30
- snai1b: (edematous) AB + MO1-snai1b ZDB-PUB-140513-279
- kmt2d: (edematous) kmt2d<zy59/zy59> (AB) ZDB-PUB-190904-3; (edematous) kmt2d<zy58/zy58> (AB) ZDB-PUB-190904-3; (edematous) kmt2d<zy59/zy59>; la116Tg ZDB-PUB-190904-3; 3 more
- dnah6: (edematous) WT + MO1-dnah6 ZDB-PUB-160227-1
- pdcd7: (edematous) pdcd7<hi1722Tg/hi1722Tg> ZDB-PUB-040708-1
- popdc2: (edematous) WT + MO1-popdc2 ZDB-PUB-120202-12
- polr1c: (edematous) polr1c<hi1124Tg/hi1124Tg> ZDB-PUB-040708-1
- toporsa: (edematous) WT + MO1-toporsa ZDB-PUB-101222-34
- vtg3: (edematous) vtg3<inr102/inr102> (TU) ZDB-PUB-190807-7
- cygb1: (edematous) RW + MO1-cygb1 ZDB-PUB-201229-21; (edematous) cygb1<sud20/sud20> (RW) ZDB-PUB-201229-21
- vdrb: (edematous) AB + MO2-vdrb + MO4-tp53 ZDB-PUB-160123-3
- orc1: (edematous) WT + MO1-orc1 ZDB-PUB-190131-3
- cavin1b: (edematous) WT + MO1-cavin1b ZDB-PUB-080209-9
- enosf1: (edematous) WT + MO1-enosf1 ZDB-PUB-111011-17; (edematous) WT + MO2-enosf1 ZDB-PUB-111011-17
- oscp1a: (edematous) AB/TL + MO1-oscp1a ZDB-PUB-190517-5
- mphosph10: (edematous) mphosph10<sa371/sa371> (TL) ZDB-PUB-120207-1
- myo1hb: (edematous) TU + MO1-myo1hb ZDB-PUB-180710-16
- dnmbp: (edematous) WT + MO2-dnmbp ZDB-PUB-160222-3; (edematous) WT + MO1-dnmbp ZDB-PUB-160222-3
- ruvbl2: (edematous) ruvbl2<hi2394Tg/hi2394Tg> ZDB-PUB-040708-1
- sel1l: (edematous) AB + MO2-sel1l ZDB-PUB-171208-7; (edematous) AB + MO1-sel1l + MO4-tp53 ZDB-PUB-171208-7
- camk2n2a: (edematous) WT + MO1-camk2n2a + MO4-tp53 ZDB-PUB-101011-53
- g6pd: (edematous) AB + CRISPR1-g6pd ZDB-PUB-181004-3; (edematous) WT + MO1-g6pd + MO2-g6pd ZDB-PUB-130429-3
- cpamd8: (edematous) WT + CRISPR4-cpamd8 + CRISPR5-cpamd8 ZDB-PUB-200422-75; (edematous) WT + CRISPR2-cpamd8 + CRISPR3-cpamd8 ZDB-PUB-200422-75
- dul: (edematous) dul<th34/th34> ZDB-PUB-970210-29
- nol10: (edematous) nol10<hi2806Tg/hi2806Tg> ZDB-PUB-040708-1
- pygma: (edematous) AB + MO1-pygma ZDB-PUB-191121-12
- tal1 (T-cell acute lymphocytic leukemia 1): (edematous) tal1<t21384/t21384> (TU) ZDB-PUB-070828-1
- smyd3: (edematous) WT + MO1-smyd3 ZDB-PUB-110907-24; (edematous) AB + MO4-smyd3 ZDB-PUB-150523-8; (edematous) WT + MO2-smyd3 ZDB-PUB-110907-24
- atp6v1b2b: (edematous) AB + MO1-atp6v1b2 ZDB-PUB-190702-1
- pi4k2b: (edematous) AB + MO1-pi4k2b ZDB-PUB-131218-4
- znf185 (zinc finger protein 185 with LIM domain): (edematous) ki1Tg + MO1-znf185 ZDB-PUB-150918-11
- rab18a (RAB18A, member RAS oncogene family): (edematous) WT + MO2-rab18a ZDB-PUB-110512-8; (edematous) WT + MO1-rab18a ZDB-PUB-110512-8
- pkn2a: (edematous) WT + MO1-pkn2a ZDB-PUB-151109-1
- rou: (edematous) rou<p251/p251> (AB/TU) ZDB-PUB-120404-16
- bdnf: (swollen) WT + MO1-bdnf ZDB-PUB-130118-7
- exosc8: (edematous) exosc8<hi1011Tg/hi1011Tg> ZDB-PUB-040708-1; (edematous) rw0Tg + MO2-exosc8 ZDB-PUB-140706-19; (edematous) rw0Tg + MO1-exosc8 ZDB-PUB-140706-19
- alox5ap: (edematous) WT + MO1-alox5ap + MO2-alox5ap ZDB-PUB-090429-4
- otud5b: (edematous) AB + MO1-otud5b ZDB-PUB-100105-30
- sat1b: (edematous) WT + MO1-sat1b + MO2-sat1b ZDB-PUB-090429-4
- ltv1 (LTV1 ribosome biogenesis factor): (edematous) ltv1<swu54/swu54> (TU) ZDB-PUB-211026-10; (edematous) ltv1<hi239Tg/hi239Tg> ZDB-PUB-040708-1
- stmp1: (edematous) WT + MO1-stmp1 ZDB-PUB-121030-2
- ncbp2: (edematous) ncbp2<hi1579Tg/hi1579Tg> ZDB-PUB-040708-1
- cited2: (edematous) AB + MO1-cited2 + MO2-cited2 ZDB-PUB-190807-2; (structure) AB + MO2-cited2 ZDB-PUB-190807-2; (structure) AB + MO1-cited2 + MO2-cited2 ZDB-PUB-190807-2; 3 more
- pleca: (edematous) WT + MO1-pleca ZDB-PUB-150414-8
- foxn4: (edematous) foxn4<s644/s644> ZDB-PUB-080326-29
- gnl3: (edematous) gnl3<hu3259/hu3259> ZDB-PUB-131218-11; (edematous) gnl3<hi299Tg/hi299Tg> ZDB-PUB-040708-1
- stra6l: (edematous) stra6l<sa10706/sa10706> ZDB-PUB-171128-15
- vegfaa: (edematous) vegfaa<zf1090/zf1090> (AB) ZDB-PUB-171019-22; (edematous) vegfaa<bns1/bns1>; ci1Tg ZDB-PUB-160826-7; (edematous) WT + MO10-vegfaa ZDB-PUB-170510-23; 3 more
- dnmt3bb.2: (edematous) WT + MO1-dnmt3bb.2 ZDB-PUB-091215-18
- kat2b: (edematous) WT + MO2-kat2b ZDB-PUB-171128-11; (edematous) WT + CRISPR1-kat2b ZDB-PUB-171128-11; (edematous) WT + MO3-kat2b ZDB-PUB-171128-11
- malat1: (edematous) WT + MO1-malat1 ZDB-PUB-180925-10
- mecom: (edematous) WT + MO3-mecom + MO4-mecom ZDB-PUB-140127-13
- naca (nascent polypeptide associated complex subunit alpha): (edematous) naca<t30953/t30953> ZDB-PUB-150929-13; (edematous) naca<hi5Tg/hi5Tg> ZDB-PUB-991102-1
- stil: (edematous) stil<cz65/+> (AB) ZDB-PUB-070629-19; (edematous) stil<hi1262Tg/hi1262Tg> ZDB-PUB-040708-1; (edematous) stil<cz299/cz299> (AB) ZDB-PUB-070629-19
- ik: (edematous) WT + MO1-ik ZDB-PUB-081218-7; (edematous) ik<zf3518/zf3518> ZDB-PUB-210402-1
- hhex: (edematous) hhex<s721/s721>; nz101Tg ZDB-PUB-180715-2; (edematous) hhex<s722/s722>; nz101Tg ZDB-PUB-180715-2
- eya4 (EYA transcriptional coactivator and phosphatase 4): (edematous) AB + MO2-eya4 ZDB-PUB-080922-14
- nf1a: (edematous) WT + MO1-nf1a ZDB-PUB-091215-48
- vtg1: (edematous) vtg1<inr101/inr101> (TU) ZDB-PUB-190807-7
- tbx5a: (edematous) WT + MO4-tbx5a ZDB-PUB-080801-8; (edematous) WT + MO1-tbx5a ZDB-PUB-171128-11; (edematous) s849Tg; uto1Tg + MO1-tbx5a ZDB-PUB-121214-11; 5 more
- prss59.1: (edematous) prss59.1<szu3/+> ZDB-PUB-240129-8; (edematous) prss59.1<szu3/szu3> ZDB-PUB-240129-8
- lmo2: (edematous) WIK + CRISPR3-lmo2 ZDB-PUB-220514-8; (edematous) WIK + CRISPR2-lmo2 + CRISPR3-lmo2 + CRISPR4-lmo2 ZDB-PUB-220514-8
- smad4a: (edematous) WT + MO6-smad4a ZDB-PUB-160802-5; (structure) WT + MO6-smad4a ZDB-PUB-160802-5
- kri1: (edematous) kri1<hi2155Tg/hi2155Tg> ZDB-PUB-040708-1; (edematous) kri1<cas002/cas002> ZDB-PUB-150704-3
- snapc2: (edematous) s854Tg + MO1-snapc2 ZDB-PUB-120111-24; (edematous) s854Tg + MO2-snapc2 ZDB-PUB-120111-24
- dhrs9: (edematous) WT + MO2-dhrs9 ZDB-PUB-050623-9
- rpl7: (edematous) rpl7<hi1061Tg/hi1061Tg> ZDB-PUB-040708-1
- pnpla6: (edematous) TU + MO1-pnpla6 ZDB-PUB-121004-11
- ambra1a: (edematous) WT + MO1-ambra1a ZDB-PUB-130201-15; (edematous) WT + MO2-ambra1a ZDB-PUB-130201-15
- meis1b (Meis homeobox 1 b): (edematous) WT + MO2-meis1b ZDB-PUB-080801-2
- pdcd4b (programmed cell death 4b): (edematous) TL + MO2-pdcd4b ZDB-PUB-130422-1
- cltca: (edematous) cltca<hi2462Tg/hi2462Tg> ZDB-PUB-040708-1
- sav1: (edematous) WT + MO1-sav1 ZDB-PUB-141105-4
- sec61a1a: (edematous) sec61a1a<hi1058Tg/hi1058Tg> ZDB-PUB-060616-39; (edematous) sec61a1a<hi1058Tg/hi1058Tg> ZDB-PUB-040708-1; (edematous) sec61a1a<hi2839bTg/hi2839bTg> ZDB-PUB-060616-39
- lmo7b: (increased size) WT + MO1-lmo7b ZDB-PUB-081203-21
- crip1: (edematous) WT + MO1-crip1 ZDB-PUB-170201-10
- axin2: (increased size) AB + MO1-axin2 ZDB-PUB-190215-9
- taf8: (edematous) taf8<hi3079Tg/hi3079Tg> ZDB-PUB-040708-1
- ruvbl1: (edematous) ruvbl1<hi1055bTg/hi1055bTg> ZDB-PUB-040708-1
- cyp26c1 (cytochrome P450 family 26 subfamily C member 1): (edematous) AB/TL + MO4-cyp26c1 ZDB-PUB-161120-4
- twist2: (edematous) zf13Tg + MO2-twist2 ZDB-PUB-200423-7
- clint1a: (edematous) clint1a<hi1520Tg/hi1520Tg> ZDB-PUB-040708-1; (edematous) clint1a<hi1520Tg/hi1520Tg> ZDB-PUB-080826-21
- suv39h1a (SUV39H1 histone lysine methyltransferase a): (edematous) WT + MO1-suv39h1a ZDB-PUB-061222-14
- pes1: (edematous) pes<hi2Tg/hi2Tg> ZDB-PUB-040708-1
- ahrra: (edematous) TL + MO1-ahrra ZDB-PUB-090616-20; (edematous) TL + MO2-ahrra ZDB-PUB-090616-20
- adcy9a: (edematous) AB + MO1-adcy9 ZDB-PUB-200424-1
- dre-mir-462: (edematous) WT + MO1-dre-mir-462 ZDB-PUB-181127-30
- surf6: (edematous) surf6<hi1769Tg> ZDB-PUB-090807-12; (edematous) surf6<hi1769Tg/hi1769Tg> ZDB-PUB-040708-1
- id3: (edematous) WT + MO1-id3 ZDB-PUB-170210-2
- osbpl7: (edematous) lri500Tg + MO1-osbpl7 ZDB-PUB-240704-15; (edematous) lri500Tg + MO2-osbpl7 ZDB-PUB-240704-15
- cryaba: (edematous) WT + MO1-cryaba ZDB-PUB-150414-8
- pno: (edematous) pno<jj354/jj354> (AB) ZDB-PUB-070629-12
- becn1: (edematous) AB + MO3-becn1 ZDB-PUB-140321-6; (edematous) AB + MO2-becn1 ZDB-PUB-140321-6
- masp1: (edematous) AB + MO4-masp1 ZDB-PUB-170305-1; (edematous) AB + MO4-masp1 + MO4-tp53 ZDB-PUB-170305-1
- crip2: (edematous) twu34Tg + MO3-crip2 ZDB-PUB-140516-12; (edematous) WT + MO4-crip2 ZDB-PUB-170201-10; (edematous) WT + MO2-crip2 ZDB-PUB-080306-16
- hspb7: (edematous) WIK + CRISPR2-hspb7 ZDB-PUB-220514-8; (edematous) WIK + CRISPR1-hspb7 + CRISPR2-hspb7 + CRISPR3-hspb7 ZDB-PUB-220514-8
- rad21a: (edematous) rad21a<hi2529Tg/hi2529Tg> ZDB-PUB-040708-1
- ptmab: (edematous) WT + MO1-ptmab ZDB-PUB-130923-13; (edematous) WT + MO2-ptmab ZDB-PUB-130923-13; (edematous) WT + MO1-ptmab + MO2-ptmab ZDB-PUB-130923-13
- tmem138: (edematous) AB + MO1-tmem138 ZDB-PUB-200522-20
- rps19: (edematous) rps19<zf556/zf556> ZDB-PUB-140728-17
- usp42: (edematous) AB + MO1-usp42 ZDB-PUB-100105-30
- arl15b: (edematous) TL + MO2-arl15b ZDB-PUB-171103-12; (edematous) TL + MO1-arl15b ZDB-PUB-171103-12
- prkd2 (protein kinase D2): (edematous) prkd2<zf454/zf454> ZDB-PUB-110713-29
- sdc3: (edematous) lri500Tg + MO2-sdc3 ZDB-PUB-161215-21
- slc39a10: (edematous) WT + MO1-slc39a10 + MO4-tp53 ZDB-PUB-160610-8
- cdk9: (edematous) WIK + MO3-cdk9 ZDB-PUB-161008-8
- adcy6a: (edematous) AB + CRISPR2-adcy6a + CRISPR3-adcy6a + CRISPR4-adcy6a + CRISPR5-adcy6a ZDB-PUB-241001-7
- asb11: (hypertrophic) asb11<zf210/zf210> ZDB-PUB-101209-10
- notch1b: (edematous) WT + CRISPR10-notch1b + CRISPR9-notch1b ZDB-PUB-250109-171
- zrsr2: (edematous) zrsr2<hg129/hg129> (NHGRI-1) ZDB-PUB-220924-21
- hsd17b4 (hydroxysteroid 17-beta dehydrogenase 4): (edematous) WT + MO1-hsd17b4 ZDB-PUB-160812-13
- polr2g (RNA polymerase II subunit G): (edematous) polr2g<hi3685Tg/hi3685Tg> ZDB-PUB-080826-21; (edematous) polr2g<hi3685Tg/hi3685Tg> ZDB-PUB-040708-1
- ppp1r12a: (edematous) ppp1r12a<hi2653Tg/hi2653Tg> ZDB-PUB-040708-1
- ext2: (edematous) ext2<to273b/to273b> ZDB-PUB-190830-11
- hinfp (histone H4 transcription factor): (edematous) hinfp<hi286Tg/hi286Tg> ZDB-PUB-040708-1
- ezh2: (edematous) ezh2<hu5670/hu5670> ZDB-PUB-190907-2
- hopx: (broken) WT + MO1-hopx ZDB-PUB-021015-3; (broken) WT + MO2-hopx ZDB-PUB-021015-3; (edematous) WT + MO2-hopx ZDB-PUB-021015-3; 1 more
- chm: (edematous) chm<ru848/ru848> ZDB-PUB-160623-6; (edematous) chm<ru848/ru848> (AB) ZDB-PUB-210324-11; (edematous) chm<ru848/ru848> ZDB-PUB-090106-39; 3 more
- her8a (hairy-related 8a): (edematous) TU + MO1-her8a ZDB-PUB-110519-34; (edematous) TU + MO2-her8a ZDB-PUB-110519-34
- rrp1: (edematous) rrp1<hi2689Tg/hi2689Tg> ZDB-PUB-040708-1
- atp6v1f: (edematous) atp6v1f<hi1988Tg/hi1988Tg> ZDB-PUB-040708-1
- mcamb: (edematous) WT + MO3-mcamb ZDB-PUB-101101-1
- knz: (edematous) knz<tft78/tft78> (AB) ZDB-PUB-110119-23
- wdr12: (edematous) wdr12<hi3120Tg/hi3120Tg> ZDB-PUB-040708-1
- kirrel1b: (edematous) WT + MO1-kirrel1b ZDB-PUB-100322-2
- paics: (edematous) paics<hi2688Tg/hi2688Tg> ZDB-PUB-090706-19
- sap130a: (edematous) sap130a<pt32a/pt32a> ZDB-PUB-170523-3
- drc4 (dynein regulatory complex subunit 4): (edematous) WT + MO1-drc4 ZDB-PUB-110613-39; (edematous) WT + MO1-drc4 ZDB-PUB-090330-2
- synpo2la: (edematous) WT + MO1-synpo2la ZDB-PUB-100317-14
- kras (KRas proto-oncogene, GTPase): (increased size) WT + MO3-kras ZDB-PUB-120207-4
- pde4d: (edematous) WT + MO2-pde4d ZDB-PUB-131204-10; (edematous) WT + MO1-pde4d ZDB-PUB-131204-10
- otud5a: (edematous) AB + MO1-otud5a ZDB-PUB-100105-30
- smad7: (edematous) AB + MO1-smad7 ZDB-PUB-111129-35
- sf3b5: (edematous) sf3b5<hi2271Tg/hi2271Tg> ZDB-PUB-040708-1
- zfhx4: (edematous) zf4119Tg + MO3-zfhx4 (RW) ZDB-PUB-240926-3
- nudc: (edematous) AB + MO1-nudc ZDB-PUB-151226-2
- cacna1c: (edematous) cacna1c<m458/m458> ZDB-PUB-011205-2; (edematous) cacna1c<m379/m379> ZDB-PUB-011205-2
- cct2: (edematous) cct2<hi642Tg/hi642Tg> ZDB-PUB-040708-1
- s1pr1 (sphingosine-1-phosphate receptor 1): (edematous) AB/TU + MO2-s1pr1 ZDB-PUB-121220-12; (edematous) y1Tg + MO3-s1pr1 ZDB-PUB-121220-12; (edematous) y1Tg + MO2-s1pr1 ZDB-PUB-120907-16
- sra1: (edematous) WT + MO1-sra1 ZDB-PUB-081218-7
- aldh1l1: (edematous) WT + MO2-aldh1l1 ZDB-PUB-140513-121
- utp15: (edematous) utp15<hi1370Tg/hi1370Tg> ZDB-PUB-040708-1
- polr1f: (edematous) polr1f<hi2573aTg/hi2573aTg> ZDB-PUB-040708-1
- ints7: (edematous) ints7<hi1548Tg/hi1548Tg> ZDB-PUB-040708-1
- apln: (edematous) apln<mu267/mu267> + MO1-apln ZDB-PUB-160602-7; (edematous) apln<mu267/+> + MO1-apln ZDB-PUB-160602-7
- lamc1: (edematous) lamc1<hi2557Tg/hi2557Tg> ZDB-PUB-040708-1
- exoc2: (edematous) exoc2<hi96Tg/hi96Tg> ZDB-PUB-040708-1; (edematous) exoc2<hi96Tg/hi96Tg> ZDB-PUB-991102-1
- anln: (edematous) WT + CRISPR1-anln ZDB-PUB-180714-1; (edematous) WT + MO4-anln ZDB-PUB-180714-1; (edematous) AB + MO3-anln ZDB-PUB-140513-261
- spen: (edematous) AB/TU + MO2-spen ZDB-PUB-210209-2; (edematous) AB/TU + MO1-spen ZDB-PUB-210209-2
- ift88: (edematous) AB + MO2-ift88 ZDB-PUB-150404-4; (edematous) ift88<tz288/tz288> ZDB-PUB-131108-24
- prpf8: (edematous) prpf8<gl1/gl1> ZDB-PUB-130708-8
- rab3b (RAB3B, member RAS oncogene family): (edematous) WT + MO1-rab3b ZDB-PUB-090429-8
- psmd7: (edematous) AB + MO1-psmd7 ZDB-PUB-100105-30
- mcm7: (edematous) mcm7<hi1411Tg/hi1411Tg> ZDB-PUB-040708-1
- timm23a: (edematous) timm23a<hi887Tg/hi887Tg> ZDB-PUB-040708-1
- rttn: (edematous) NHGRI-1 + CRISPR2-rttn ZDB-PUB-230329-37; (edematous) NHGRI-1 + CRISPR1-rttn ZDB-PUB-230329-37; (edematous) NHGRI-1 + MO1-rttn ZDB-PUB-230329-37
- tnnt2a: (edematous) tnnt2a<hu11320/hu11320> (TL) ZDB-PUB-210501-31; (edematous) la2042Tg + MO1-tnnt2a ZDB-PUB-080616-24; (edematous) WT + MO3-tnnt2a ZDB-PUB-110124-3; 5 more
- pkd2: (edematous) TL + MO3-pkd2 ZDB-PUB-200403-32
- ca5a: (edematous) ca5a<hu8653/hu8653> ZDB-PUB-120706-2
- unm_ty103a: (edematous) unm_ty103a<ty103a/ty103a> ZDB-PUB-970210-29
- nomo: (edematous) nomo<zf3952/zf3952> ZDB-PUB-240123-5
- vcla: (edematous) WT + MO1-vcla ZDB-PUB-091023-12; (edematous) WT + MO1-vcla ZDB-PUB-160310-11
- heg1: (edematous) WT + MO1-heg1 ZDB-PUB-080218-16; (edematous) heg1<nwc1/nwc1> ZDB-PUB-201120-147
- fer1l6: (edematous) WT + MO1-fer1l6 ZDB-PUB-181206-11; (edematous) fer1l6<sa16199/sa16199> ZDB-PUB-181206-11; (edematous) WT + MO2-fer1l6 ZDB-PUB-181206-11
- fabp3: (edematous) WT + MO1-fabp3 ZDB-PUB-130710-132; (edematous) WT + MO2-fabp3 ZDB-PUB-130710-132
- grk3: (edematous) WT + MO1-grk3 ZDB-PUB-140812-18; (edematous) AB + MO2-grk3 ZDB-PUB-090616-35; (edematous) WT + MO3-grk3 ZDB-PUB-140812-18
- eif4a1a: (edematous) eif4a1a<hi2596Tg/hi2596Tg> ZDB-PUB-040708-1
- fbn1: (edematous) AB + CRISPR6-fbn1 + CRISPR7-fbn1 ZDB-PUB-220126-1
- ca8 (carbonic anhydrase 8 (inactive)): (edematous) AB + MO1-ca8 ZDB-PUB-121102-22
- polr3f: (edematous) polr3f<hi1942Tg/hi1942Tg> ZDB-PUB-040708-1
- epoa: (edematous) WT + MO1-epoa ZDB-PUB-070827-6
- cops6: (edematous) AB + MO1-cops6 ZDB-PUB-100105-30
- hes4: (edematous) her9<uky2/uky2> ZDB-PUB-200711-8
- chst6: (edematous) chst6<ibg1/ibg1> (AB) ZDB-PUB-241207-2; (edematous) chst6<ibg2/ibg2> (AB) ZDB-PUB-241207-2; (edematous) chst6<ibg3/ibg3> (AB) ZDB-PUB-241207-2
- osr2: (edematous) AB + MO1-osr2 ZDB-PUB-061020-6
- nkx2.7: (edematous) twu34Tg + MO3-nkx2.7 ZDB-PUB-090123-18
- acd: (edematous) WT + MO2-acd ZDB-PUB-110214-36; (edematous) WT + MO1-acd ZDB-PUB-110214-36
- usp15: (edematous) AB + MO1-usp15 ZDB-PUB-100105-30
- npl (N-acetylneuraminate pyruvate lyase (dihydrodipicolinate synthase)): (edematous) WT + MO1-npl ZDB-PUB-181221-1
- lemd3: (edematous) pku6Tg + MO1-lemd3 ZDB-PUB-180820-10; (edematous) pku6Tg + MO2-lemd3 ZDB-PUB-180820-10
- nop56: (edematous) nop56<sa12582/sa12582> ZDB-PUB-220827-10; (edematous) nop56<hi3101Tg/hi3101Tg> ZDB-PUB-040708-1
- taf1a: (edematous) taf1a<xu076/xu076> ZDB-PUB-170505-2
- meis2b: (edematous) zf13Tg + MO2-meis2b ZDB-PUB-120928-16
- mmp14a: (edematous) WT + MO4-mmp14a ZDB-PUB-130125-14
- smyd4: (edematous) smyd4<zf3020/zf3020>; zf2036Tg ZDB-PUB-180816-16
- myl7 (myosin, light chain 7, regulatory): (edematous) WT + MO2-myl7 ZDB-PUB-080326-24
- abce1: (edematous) abce1<hi2453Tg/hi2453Tg> ZDB-PUB-040708-1
- adamts2a: (edematous) TU + CRISPR1-adamts2a + CRISPR2-adamts2a + CRISPR3-adamts2a + CRISPR4-adamts2a ZDB-PUB-220924-22
- myh9b: (edematous) myh9b<mke414/mke414> ZDB-PUB-241107-2
- sulf2a (sulfatase 2a): (edematous) lri500Tg + MO2-sulf2a ZDB-PUB-190821-4
- wt1b: (edematous) AB/TU + MO1-wt1b ZDB-PUB-070806-12; (edematous) AB/TU + MO2-wt1b ZDB-PUB-070806-12
- tnfaip3: (edematous) AB + MO1-tnfaip3 ZDB-PUB-100105-30
- ptpn11a: (edematous) WT + MO4-ptpn11a ZDB-PUB-200802-4; (increased size) WT + MO1-ptpn11a ZDB-PUB-070711-24
- plk1: (edematous) plk1<hi1856Tg/hi1856Tg> ZDB-PUB-040708-1
- fbl: (edematous) fbl<hi2581Tg/hi2581Tg> ZDB-PUB-180227-2
- pax2a: (edematous) pax2a<tu29a/tu29a> ZDB-PUB-980916-3; (edematous) pax2a<tu29a/tu29a> ZDB-PUB-080924-6
- hspa9: (edematous) hspa9<hi2473Tg/hi2473Tg> ZDB-PUB-040708-1; (edematous) hspa9<hi3366Tg/hi3366Tg> ZDB-PUB-081029-13
- pip4k2aa: (edematous) WT + MO2-pip4k2aa + MO4-tp53 ZDB-PUB-130412-2; (edematous) WT + MO2-pip4k2aa ZDB-PUB-130412-2
- mybbp1a: (edematous) mybbp1a<hi1552Tg/hi1552Tg> ZDB-PUB-040708-1
- her2: (edematous) TU + MO2-her2 ZDB-PUB-141203-63
- mat2aa (methionine adenosyltransferase 2Aa): (edematous) s843Tg + MO2-mat2aa ZDB-PUB-150106-4
- gldc: (edematous) WT + MO1-gldc + MO2-gldc ZDB-PUB-221224-9
- uchl3: (edematous) AB + MO1-uchl3 ZDB-PUB-100105-30
- tpp1: (edematous) tpp1<sa11/sa11> ZDB-PUB-130423-4
- sfpq: (edematous) sfpq<kg41/kg41> ZDB-PUB-170411-8; (edematous) sfpq<hi1779Tg/hi1779Tg> ZDB-PUB-040708-1
- wnt3a (wingless-type MMTV integration site family, member 3A): (edematous) WT + MO1-wnt3a ZDB-PUB-080306-16
- def6a: (edematous) WT + MO1-def6a ZDB-PUB-111115-2; (edematous) WT + MO2-def6a ZDB-PUB-111115-2
- wwox: (edematous) WT + MO1-wwox ZDB-PUB-150205-9
- atp1a1a.2: (edematous) AB/TL + MO3-atp1a1a.2 ZDB-PUB-211005-1
- hexb: (edematous) WT + MO1-hexb + MO2-hexb ZDB-PUB-090429-4
- mak16: (edematous) mak16<hi1055aTg/hi1055aTg> ZDB-PUB-040708-1
- nup133: (edematous) WT + MO2-nup133 + MO3-nup133 ZDB-PUB-190322-5
- ran: (edematous) ran<tju4/tju4> (TU) ZDB-PUB-190110-6
- umod: (edematous) WT + MO1-umod ZDB-PUB-141211-1
- actl6a: (edematous) actl6a<hi1072Tg/hi1072Tg> ZDB-PUB-040708-1
- nphp4: (edematous) WT + MO1-nphp4 + MO4-tp53 ZDB-PUB-110602-26; (edematous) WT + MO3-nphp4 + MO4-tp53 ZDB-PUB-110602-26
- stx4: (edematous) AB/TU + MO1-stx4 ZDB-PUB-221115-8; (edematous) AB/TU + MO2-stx4 ZDB-PUB-221115-8
- zmat2: (edematous) zmat2<hi526bTg/hi526bTg> ZDB-PUB-040708-1
- gnptab: (edematous) f1Tg/f1Tg + MO1-gnptab ZDB-PUB-201020-13; (edematous) WT + MO1-gnptab ZDB-PUB-091023-51; (edematous) WT + MO2-gnptab ZDB-PUB-091023-51; 6 more
- brsk2b: (edematous) brsk2b<zf3706/zf3706> (TU) ZDB-PUB-220628-9
- alpk2: (edematous) alpk2<zf1093/zf1093> ZDB-PUB-180612-3; (edematous) AB + MO1-alpk2 + MO2-alpk2 ZDB-PUB-180612-3
- eef1a2: (edematous) WT + MO1-eef1a2 ZDB-PUB-170916-10; (edematous) WT + MO2-eef1a2 ZDB-PUB-170916-10
- ppp2r3a (protein phosphatase 2, regulatory subunit B'', alpha): (edematous) ppp2r3a<zf747/zf747> ZDB-PUB-161116-2; (edematous) ppp2r3a<zf748/zf748> ZDB-PUB-161116-2
- rpl11: (edematous) rpl11<hi3820bTg/hi3820bTg> ZDB-PUB-171212-7; (edematous) TU + CRISPR1-rpl11 ZDB-PUB-140404-9; (edematous) rpl11<hi3820bTg/hi3820bTg> ZDB-PUB-040708-1; 3 more
- nup93: (edematous) nup93<hi4Tg/hi4Tg> ZDB-PUB-040708-1
- unm_tft75: (edematous) unm_tft75<tft75/tft75> (AB) ZDB-PUB-110119-23
- dync1h1: (edematous) TL + MO1-dync1h1 ZDB-PUB-151021-4
- rnf2: (edematous) rnf2<ibl31/ibl31> (TL) ZDB-PUB-190315-4; (edematous) rnf2<ibl30/ibl30> ZDB-PUB-120529-34; (edematous) rnf2<ihb808/ihb808> (AB) ZDB-PUB-211116-10; 4 more
- med12: (edematous) med12<t25870/t25870> ZDB-PUB-180724-6
- rp2: (edematous) AB + MO5-rp2 ZDB-PUB-150703-11; (edematous) AB + MO1-rp2 ZDB-PUB-150703-11
- tsr2: (edematous) tsr2<hi1116aTg/hi1116aTg> ZDB-PUB-040708-1
- dhps: (edematous) AB + MO3-dhps ZDB-PUB-240929-11; (edematous) AB + MO2-dhps ZDB-PUB-240929-11
- hs3st1l1: (edematous) WT + MO2-hs3st1l1 ZDB-PUB-140127-25
- slc43a1a: (edematous) WT + MO2-slc43a1a ZDB-PUB-090518-25
- tbx5b: (edematous) AB + MO1-tbx5b ZDB-PUB-181212-15; (edematous) tbx5b<ch3/ch3> (AB) ZDB-PUB-181212-15
- exoc5: (edematous) exoc5<sa23168/sa23168> ZDB-PUB-190808-9; (edematous) exoc5<sa23168/sa23168> ZDB-PUB-190303-5; (edematous) exoc5<uab3/uab3> ZDB-PUB-170722-5; 2 more
- maml3 (mastermind-like transcriptional coactivator 3): (edematous) maml3<cq131/cq131>; f1Tg ZDB-PUB-221228-3
- nkx2-5: (edematous) twu34Tg + MO2-nkx2.5 ZDB-PUB-090123-18; (edematous) WT + MO1-nkx2.5 ZDB-PUB-080326-9; (edematous) nkx2.5<vu179/vu179> ZDB-PUB-141224-4
- htt: (edematous) WT + MO1-htt ZDB-PUB-070629-2; (edematous) WT + MO2-htt ZDB-PUB-070629-2
- mb: (increased size) WT + MO1-mb ZDB-PUB-090424-13
- lmln: (edematous) WT + MO1-lmln ZDB-PUB-130309-2
- osr1: (edematous) osr1<zf3911/zf3911> ZDB-PUB-221115-26; (edematous) AB + MO1-osr1 ZDB-PUB-061020-6
- pdcd10b: (edematous) WT + MO2-pdcd10b ZDB-PUB-090417-14
- myo1ha: (edematous) TU + MO1-myo1ha ZDB-PUB-180710-16
- rcl1: (edematous) rcl1<hi2452Tg/hi2452Tg> (AB) ZDB-PUB-210522-5; (edematous) rcl1<hi2452Tg/hi2452Tg> ZDB-PUB-040708-1; (edematous) rcl1<zju1/zju1> (AB) ZDB-PUB-210522-5
- klhl24a (kelch like family member 24a): (edematous) AB + MO1-klhl24a ZDB-PUB-190205-8; (edematous) AB + MO2-klhl24a ZDB-PUB-190205-8
- psen1: (edematous) WT + MO6-psen1 ZDB-PUB-170618-5
- tbc1d8b: (edematous) WT + MO1-tbc1d8b ZDB-PUB-190122-3; (edematous) tbc1d8b<sa999/sa999> ZDB-PUB-190122-3; (edematous) WT + MO2-tbc1d8b ZDB-PUB-190122-3
- lrrc39: (edematous) WT + MO2-lrrc39 ZDB-PUB-101004-11
- chrna1: (edematous) chrna1<b107/b107> ZDB-PUB-120815-3
- gjd6: (edematous) gjd6<jk65/jk65> (TL) ZDB-PUB-080326-9; (edematous) WT + MO1-gjd6 ZDB-PUB-080326-9
- prkceb: (edematous) AB + MO1-prkceb ZDB-PUB-170214-186
- myo6b: (edematous) s356tTg + MO1-myo6b ZDB-PUB-241212-8
- hel: (edematous) hel<tg287/tg287> ZDB-PUB-140224-11
- ftr82 (finTRIM family, member 82): (edematous) y1Tg + MO2-ftr82 ZDB-PUB-170119-3
- kdm6a: (edematous) AB/TL + MO3-kdm6a + MO4-kdm6a ZDB-PUB-150515-6
- cdx1b (caudal type homeobox 1 b): (edematous) WT + MO1-cdx1b ZDB-PUB-080226-5; (edematous) WT + MO1-cdx1b ZDB-PUB-090309-11
- gsk3ba: (edematous) AB + MO1-gsk3ba ZDB-PUB-070813-14
- itgav: (edematous) WT + MO2-itgav ZDB-PUB-100929-2; (edematous) WT + MO1-itgav ZDB-PUB-100929-2; (edematous) WT + MO3-itgav ZDB-PUB-100929-2
- taf5: (edematous) taf5<stl852/stl852> ZDB-PUB-231002-109; (edematous) taf5<stl325/stl325> ZDB-PUB-231002-109
- slc38a9: (edematous) slc38a9<ouc101/ouc101> ZDB-PUB-220424-16
- ppp1cab: (edematous) WT + TALEN1-ppp1cab ZDB-PUB-121004-17
- abca12: (edematous) WT + MO1-abca12 ZDB-PUB-110811-13
- tnni1b: (edematous) AB + MO3-tnni1b ZDB-PUB-130722-20; (edematous) tnni1b<zf3081/zf3081> ZDB-PUB-180726-6
- pxna (paxillin a): (edematous) WT + MO3-pxna ZDB-PUB-160310-11; (edematous) WT + MO2-pxna ZDB-PUB-160310-11
- med23 (mediator complex subunit 23): (edematous) WT + MO2-med23 ZDB-PUB-120927-24; (edematous) WT + MO1-med23 ZDB-PUB-120927-24
- nup43 (nucleoporin 43): (edematous) WT + MO2-nup43 ZDB-PUB-170615-9; (edematous) WT + MO1-nup43 ZDB-PUB-170615-9; (edematous) twu26Tg + MO2-nup43 ZDB-PUB-170615-9; 1 more
- top2a: (edematous) top2a<hi3635Tg/hi3635Tg> ZDB-PUB-040708-1
- srsf5a: (edematous) WT + MO1-srsf5a ZDB-PUB-170922-3
